Organism: Homo sapiens
Source: DSigDB
Evidence: ChEMBL activity

Targets (9):
- BAZ2B (bromodomain adjacent to zinc finger domain 2B): Potency 3981.1 nM
- BLM (BLM RecQ like helicase): Potency 14125.4 nM
- EHMT2 (euchromatic histone lysine methyltransferase 2): Potency 7079.5 nM
- HPGD (15-hydroxyprostaglandin dehydrogenase): Potency 12589.3 nM
- KDM4A (lysine demethylase 4A): Potency 5623.4 nM
- MCL1 (MCL1 apoptosis regulator, BCL2 family member): IC50 4345.44 nM
- PLEC (plectin): IC50 1518.0 nM; IC50 1560.0 nM; IC50 5753.0 nM
- POLB (DNA polymerase beta): Potency 2818.4 nM
- XIAP (X-linked inhibitor of apoptosis): IC50 313.0 nM

Compound: 1-AMINO-4-HYDROXYANTHRAQUINONE
